DACH1 (Homo sapiens): relations recorded in curated interaction databases

DACH1 interacts with AHCYL1 (IntAct/BioGRID) [PMID 25416956, 32296183]; APEX1 (BioGRID) [PMID 34079125]; ARIH1 (BioGRID) [PMID 27565346]; AURKA (BioGRID) [PMID 28205554]; BRD3 (BioGRID) [PMID 30554943]; BRDT (BioGRID) [PMID 30554943]; C1orf35 (IntAct/BioGRID) [PMID 21516116, 25416956]; CBX3 (BioGRID) [PMID 34079125]; CD81 (BioGRID) [PMID 35271311]; COIL (BioGRID) [PMID 34079125]; CPSF1 (BioGRID) [PMID 29395067]; CREB1 (BioGRID) [PMID 16980615]; CREBBP (HPRD) [PMID 12215533]; CT45A5 (BioGRID) [PMID 33961781]; DACH2 (IntAct/BioGRID) [PMID 28514442, 33961781]; DCK (BioGRID) [PMID 33961781]; EIF4A3 (BioGRID) [PMID 29395067]; ELK3 (IntAct/BioGRID) [PMID 35140242]; EN1 (IntAct/BioGRID) [PMID 35140242]; EPB41L3 (BioGRID) [PMID 33961781]; ETV3 (IntAct/BioGRID) [PMID 35140242]; EWSR1 (BioGRID) [PMID 24999758]; EYA1 (HPRD) [PMID 11950062]; EYA3 (HPRD) [PMID 14628042]; FEV (IntAct/BioGRID) [PMID 35140242].
DACH1 interacts with FGF12 (IntAct/BioGRID) [PMID 25416956, 32296183]; FOXA2 (IntAct/BioGRID) [PMID 25609649]; FOXC1 (BioGRID) [PMID 25609649]; FOXC2 (BioGRID) [PMID 25609649]; FOXE1 (BioGRID) [PMID 25609649]; FOXL1 (IntAct/BioGRID) [PMID 35140242]; FOXO1 (BioGRID) [PMID 28205554]; FRAT2 (BioGRID) [PMID 33961781]; GPSM1 (IntAct/BioGRID) [PMID 28514442, 33961781]; H2BC10 (BioGRID) [PMID 34079125]; H2BC4 (BioGRID) [PMID 34079125]; H2BC6 (BioGRID) [PMID 34079125]; H2BC7 (BioGRID) [PMID 34079125]; H2BC8 (BioGRID) [PMID 34079125]; HBB (IntAct/BioGRID) [PMID 26186194, 28514442, 33961781]; HDAC1 (BioGRID) [PMID 17182846]; HDAC3 (BioGRID) [PMID 17182846]; HNF1B (IntAct/BioGRID) [PMID 35140242]; HNF4A (IntAct/BioGRID) [PMID 35140242]; IFI27L1 (BioGRID) [PMID 33961781]; JUN (IntAct/BioGRID) [PMID 16980615, 17182846, 25609649]; MCC (BioGRID) [PMID 33961781]; MYB (IntAct/BioGRID) [PMID 35140242]; MYC (BioGRID) [PMID 28205554]; NAGK (IntAct/BioGRID/HPRD) [PMID 16189514, 21516116, 25416956, 32296183].
DACH1 interacts with NCKIPSD (IntAct/BioGRID) [PMID 28514442, 33961781]; NCOR1 (IntAct/BioGRID/HPRD) [PMID 14525983, 17182846]; NF2 (BioGRID) [PMID 28205554]; NFIC (BioGRID) [PMID 28205554]; NFIX (IntAct/BioGRID) [PMID 35140242]; NUP50 (BioGRID) [PMID 34079125]; NXF1 (BioGRID) [PMID 29395067]; PARN (BioGRID) [PMID 29395067]; PARP1 (BioGRID) [PMID 34079125]; PAX6 (IntAct/BioGRID) [PMID 35140242]; PAX7 (IntAct/BioGRID) [PMID 35140242]; POLR1G (BioGRID) [PMID 34079125]; PPIG (IntAct/BioGRID) [PMID 25416956]; PPM1G (BioGRID) [PMID 35271311]; PRKAR1B (IntAct/BioGRID) [PMID 32296183]; RNF14 (IntAct/BioGRID) [PMID 25416956, 32296183]; RNPS1 (BioGRID) [PMID 33961781]; RPL35A (BioGRID) [PMID 33961781]; SALL1 (BioGRID) [PMID 34795231]; SCOC (IntAct/BioGRID) [PMID 28514442, 33961781]; SIN3A (IntAct/BioGRID/HPRD) [PMID 14525983]; SIX1 (HPRD) [PMID 14628042]; SMAD1 (BioGRID) [PMID 28205554]; SMAD3 (IntAct/BioGRID/HPRD) [PMID 14525983]; SMAD4 (IntAct/BioGRID/HPRD) [PMID 14525983].
DACH1 interacts with SMG7 (BioGRID) [PMID 29395067]; SOX2 (BioGRID) [PMID 28794006]; SOX3 (BioGRID) [PMID 28205554]; SOX4 (BioGRID) [PMID 28205554]; SOX5 (IntAct/BioGRID) [PMID 35140242]; SPANXN2 (BioGRID) [PMID 33961781]; SRSF11 (IntAct/BioGRID) [PMID 32296183]; STK11 (BioGRID) [PMID 28205554]; SYT2 (BioGRID) [PMID 33961781]; TCF3 (BioGRID) [PMID 28205554]; TEAD1 (IntAct/BioGRID) [PMID 35140242]; TEAD2 (BioGRID) [PMID 28205554]; TERF2IP (BioGRID) [PMID 34079125]; TERT (BioGRID) [PMID 28205554]; TFAM (BioGRID) [PMID 32877691]; TLX1 (IntAct/BioGRID) [PMID 35140242]; TNIP2 (BioGRID) [PMID 27609421]; TP53 (BioGRID) [PMID 23798621]; TRIM44 (IntAct/BioGRID) [PMID 28514442, 33961781]; U2AF2 (IntAct/BioGRID) [PMID 25416956]; UBE2I (IntAct/BioGRID/HPRD) [PMID 11025202, 16189514]; WDR83 (IntAct/BioGRID) [PMID 28514442, 33961781]; XRCC6 (BioGRID) [PMID 30585729]; ZCCHC10 (IntAct/BioGRID) [PMID 25416956, 33961781].